# Perrault syndrome

Organism: Caenorhabditis elegans
Source: Alliance of Genome Resources disease annotations
Evidence codes: IEA electronic annotation; IMP mutant phenotype

A syndrome that is characterized by sensorineural hearing loss and ovarian failure.

Associated genes (6):
- dhs-28 (Ketoreductase domain-containing protein): implicated via orthology, IEA based on HSD17B4 (Hsa)
- hars-1 (Histidine--tRNA ligase): implicated, IMP (tm4074) PMID:21464306
- clpp-1 (ATP-dependent Clp protease proteolytic subunit 1, mitochondrial): implicated via orthology, IEA based on CLPP (Hsa), Clpp (Mmu)
- lars-2 (leucine--tRNA ligase): implicated, IMP PMID:23541342 | implicated via orthology, IEA based on LARS2 (Hsa), NAM2 (Sce)
- maoc-1 (MaoC-like domain-containing protein): implicated via orthology, IEA based on HSD17B4 (Hsa)
- twnk-1 (SF4 helicase domain-containing protein): implicated via orthology, IEA based on TWNK (Hsa)

Further genes annotated to more specific terms (2):
dap-3, eral-1

Identifier: DOID:0050857
Parent terms: is a autosomal recessive disease; is a gonadal dysgenesis; is a syndrome; is a Deafness
Child terms with annotated genes: Perrault syndrome 7 (1); Perrault syndrome 2 (1); Perrault syndrome 6 (1)
